Organism: Mus musculus
Source: TransmiR v3, ChIP-seq

Level 1: binding at a predicted promoter (1):
- mmu-mir-6236

Transcription factor: Setd5 (SET domain containing 5)
